Gene list: ethyl N-allyl-N-(2-methyl-3-(4-(4-amidinophenoxycarbonyl)phenyl)propenoyl)aminoacetate methanesulfonate
Species: Homo sapiens
Database: Harmonizome dataset CTD Gene-Chemical Interactions
Link: http://ctdbase.org/detail.go?type=chem&acc=C100807
Set type: chemical
Association: gene-chemical associations by manual literature curation
Measurement: association by literature curation

Genes (7):
- IL6 (interleukin 6)
- IRF3 (interferon regulatory factor 3)
- MAPK9 (mitogen-activated protein kinase 9)
- MYD88 (MYD88 innate immune signal transduction adaptor)
- NFKBIA (NFKB inhibitor alpha)
- NOS2 (nitric oxide synthase 2)
- TNF (tumor necrosis factor)
